Organism: Rattus norvegicus
Source: Gene Ontology annotations
Aspect: molecular function
Evidence codes: ISO sequence orthology; ISS sequence or structural similarity

Genes annotated directly (2):
- Abcc4 (ATP binding cassette subfamily C member 4): enables, ISO
- Abcc5 (ATP binding cassette subfamily C member 5): enables, ISS; ISO

GO term: ABC-type 3',5'-cyclic GMP transmembrane transporter activity
Enables the transfer of a solute or solutes from one side of a membrane to the other according to the reaction: ATP + H2O + 3',5'-cyclic GMP(in) = ADP + phosphate + 3',5'-cyclic GMP(out).
Identifier: GO:1905948
Synonyms: 3',5'-cyclic GMP transmembrane-transporting ATPase activity; ATP-dependent 3',5'-cyclic GMP transmembrane transporter activity; ATPase-coupled cGMP transmembrane transporter activity
Parent terms: is a guanine nucleotide transmembrane transporter activity; is a purine ribonucleotide transmembrane transporter activity; is a ABC-type transporter activity
